Organism: Drosophila melanogaster
Source: FlyEnrichr library GO Biological Process GeneRIF Predicted zscore
Set type: genes predicted for the term from their co-expression with genes already linked to it

Genes (118):
18w, ab, Act5C, AGO1, ara, B-H1, bou, bowl, br, Cad96Ca, Cad99C, CBP, ci, Cip4, Cirl, crb, CtBP, Dad, dally, DCP2, Delta, Dlish, Dll, dlp, Doc2,
dpp, drl, ds, ec, EcR, ed, Egfr, elB, emc, en, Eph, Ephrin, esn, exd, eyg, Fas3, fj, fng, fra, ft, fw, fz, fz2, Gli, grh,
grn, gukh, hbs, heph, hh, hid, hth, ihog, Inx2, Inx3, jing, kkv, klar, knk, Lac, mav, mew, mirr, mth, N, nkd, noc, Nrg, Nrx-IV, nub,
numb, ogre, Pcf11, pk, PlexB, Psi, Ptp10D, qsm, rn, robo2, rols, salm, salr, sano, sas, sd, sdk, Sema2b, Ser, shf, shg, sinu, sn, so, sog,
stan, Sxl, tara, TBPH, ths, tkv, tnc, Tnks, Toll-7, Tollo, trn, uif, vari, vn, wg, wit, wnd, Wnt5

Set: positive regulation of transcription by transcription factor localization (GO:0061586)
